# phenacemide

Organism: Homo sapiens
Source: DSigDB
Evidence: approved drug, PubChem bioassay activity

Targets (11):
- SCN2A (sodium voltage-gated channel alpha subunit 2)
- SCN9A (sodium voltage-gated channel alpha subunit 9)
- SCN1A (sodium voltage-gated channel alpha subunit 1)
- SCN5A (sodium voltage-gated channel alpha subunit 5)
- SCN11A (sodium voltage-gated channel alpha subunit 11)
- ESR1 (estrogen receptor 1): Potency 33.4915 uM
- SCN8A (sodium voltage-gated channel alpha subunit 8)
- SCN3A (sodium voltage-gated channel alpha subunit 3)
- SCN4A (sodium voltage-gated channel alpha subunit 4)
- SCN7A (sodium voltage-gated channel alpha subunit 7)
- SCN10A (sodium voltage-gated channel alpha subunit 10)
